locomotion involved in locomotory behavior
Danio rerio, ZFIN single-gene phenotypes, by affected structure or process

Self-propelled movement of a cell or organism from one location to another in a behavioral context; the aspect of locomotory behavior having to do with movement.

Identifier: GO:0031987
Synonyms: locomotion during locomotory behaviour
Parent terms: is a locomotion; part of locomotory behavior
Aspect: biological process

Genes whose perturbation gives this phenotype (47):
- atcaya (ATCAY kinesin light chain interacting caytaxin a): (decreased occurrence) WT + MO1-atcaya ZDB-PUB-150908-8
- unm_tk219c: (disrupted) unm_tk219c<tk219c/tk219c> ZDB-PUB-970210-34
- unm_tc246c: (disrupted) unm_tc246c<tc246c/tc246c> ZDB-PUB-970210-34
- unm_tz309: (disrupted) unm_tz309<tz309/tz309> ZDB-PUB-970210-34
- unm_tf47: (disrupted) unm_tf47<tf47/tf47> ZDB-PUB-970210-34
- fmr1 (fragile X messenger ribonucleoprotein 1): (increased occurrence) fmr1<hu2787/hu2787> ZDB-PUB-151205-1
- unm_ty204: (disrupted) unm_ty204<ty204/ty204> ZDB-PUB-970210-34
- dag1 (dystroglycan 1): (decreased rate) WT + MO1-dag1 ZDB-PUB-121120-13; (disrupted) dag1<cl500/cl500> (AB) ZDB-PUB-110214-7
- unm_tq221b: (disrupted) unm_tq221b<tq221b/tq221b> ZDB-PUB-970210-34
- wir: (arrested) wir<ty44a/ty44a> ZDB-PUB-970210-34; (arrested) wir<tm15d/tm15d> ZDB-PUB-970210-34
- slco1c1 (solute carrier organic anion transporter family, member 1C1): (increased occurrence) slco1c1<biu16/biu16> ZDB-PUB-191206-10
- ezh2 (enhancer of zeste 2 polycomb repressive complex 2 subunit): (process quality) WT + MO2-ezh2 ZDB-PUB-180223-19; (rhythm quality) WT + MO2-ezh2 ZDB-PUB-180223-19
- sfpq (splicing factor proline/glutamine-rich): (arrested) sfpq<tr241/tr241> ZDB-PUB-970210-34
- tmod4 (tropomodulin 4 (muscle)): (decreased speed) tmod4<pc20/pc20> ZDB-PUB-141008-5
- aanat2 (aralkylamine N-acetyltransferase 2): (increased occurrence) aanat2<ct801/ct801> ZDB-PUB-150311-4
- nr1d1 (nuclear receptor subfamily 1, group d, member 1): (increased occurrence) nr1d1<sus010/sus010> ZDB-PUB-160514-12; (increased process quality) nr1d1<sus010/sus010> ZDB-PUB-160514-12
- chata (choline O-acetyltransferase a): (disrupted) chata<tk64/tk64> ZDB-PUB-970210-34
- fignl1 (fidgetin like 1): (process quality) WT + MO1-fignl1 ZDB-PUB-180315-3; (decreased process quality) WT + MO1-fignl1 ZDB-PUB-180315-3
- unm_tc226c: (disrupted) unm_tc226c<tc226c/tc226c> ZDB-PUB-970210-34
- adora1b (adenosine A1 receptor b): (process quality) WT + MO1-adora1b ZDB-PUB-180113-17
- itga7 (integrin subunit alpha 7): (decreased rate) WT + MO2-itga7 ZDB-PUB-121120-13
- unm_tu227: (disrupted) unm_tu227<tu227/tu227> ZDB-PUB-970210-34
- unm_tf41b: (disrupted) unm_tf41b<tf41b/tf41b> ZDB-PUB-970210-34
- unm_tg280d: (disrupted) unm_tg280d<tg280d/tg280d> ZDB-PUB-970210-34
- slm: (disrupted) slm<tt208/tt208> ZDB-PUB-970210-34; (disrupted) slm<tm221/tm221> ZDB-PUB-970210-34; (disrupted) slm<tm132c/tm132c> ZDB-PUB-970210-34
- unm_tm110a: (disrupted) unm_tm110a<tm110a/tm110a> ZDB-PUB-970210-34
- unm_tt215: (disrupted) unm_tt215<tt215/tt215> ZDB-PUB-970210-34
- adora2aa (adenosine A2a receptor a): (process quality) WT + MO3-adora2aa ZDB-PUB-180113-17
- znf271 (zinc finger protein 271): (decreased occurrence) AB + MO1-znf271 ZDB-PUB-190804-2
- slc16a2 (solute carrier family 16 member 2): (process quality) slc16a2<biu4/biu4> ZDB-PUB-140926-1
- pkd2l1 (polycystic kidney disease 2-like 1): (process quality) pkd2l1<icm02/icm02> ZDB-PUB-160805-7
- unm_tp94g: (disrupted) unm_tp94g<tp94g/tp94g> ZDB-PUB-970210-34
- unm_ts299a: (disrupted) unm_ts299a<ts299a/ts299a> ZDB-PUB-970210-34
- fbxo32 (F-box protein 32): (disrupted) WT + MO3-fbxo32 ZDB-PUB-160204-3
- unm_tc244d: (disrupted) unm_tc244d<tc244d/tc244d> ZDB-PUB-970210-34
- unm_tl226b: (disrupted) unm_tl226b<tl226b/tl226b> ZDB-PUB-970210-34
- mkxa (mohawk homeobox a): (process quality) WT + MO2-mkxa ZDB-PUB-091221-25
- ryr1b (ryanodine receptor 1b (skeletal)): (occurrence) WT + MO4-ryr1b ZDB-PUB-111122-6
- unm_tc319: (disrupted) unm_tc319<tc319/tc319> ZDB-PUB-970210-34
- spi: (disrupted) spi<tu25a/tu25a> ZDB-PUB-970210-34
- nr4a2b (nuclear receptor subfamily 4, group A, member 2b): (increased occurrence) WT + MO3-nr4a2b ZDB-PUB-081001-15
- msi1b (musashi RNA binding protein 1b): (disrupted) RW + MO1-msi1b ZDB-PUB-120326-17; (disrupted) RW + MO2-msi1b ZDB-PUB-120326-17
- kcnh4a (potassium voltage-gated channel subfamily H member 4a): (increased occurrence) kcnh4a<biu8/biu8> ZDB-PUB-151002-1
- unm_th242f: (disrupted) unm_th242f<th242f/th242f> ZDB-PUB-970210-34
- unm_tw222: (disrupted) unm_tw222<tw222/tw222> ZDB-PUB-970210-34
- unm_tz272: (disrupted) unm_tz272<tz272/tz272> ZDB-PUB-970210-34
- cacna1ab (calcium voltage-gated channel subunit alpha1 Ab): (disrupted) cacna1ab<tb204a/tb204a> ZDB-PUB-970210-34
